# AZD1480

Organism: Homo sapiens
Source: Harmonizome dataset DGIdb Drug Targets 2026
Set type: drug
Association: protein-drug associations by data aggregation and curation
Measurement: association by data aggregation

Genes (8):
- STAT5A (signal transducer and activator of transcription 5A)
- CSF3R (colony stimulating factor 3 receptor)
- STAT3 (signal transducer and activator of transcription 3)
- JAK2 (Janus kinase 2)
- JAK1 (Janus kinase 1)
- RET (ret proto-oncogene)
- JAK3 (Janus kinase 3)
- FLT3 (fms related receptor tyrosine kinase 3)

Link: https://dgidb.org/results?searchType=drug&searchTerms=AZD1480
